Organism: Drosophila melanogaster
Source: FlyBase phenotype annotations (phenotypic class, or the anatomical structure affected)

Genes whose perturbation gives this phenotype (5):
- pon (partner of numb): pon<P65> PMID:9790529
- ap (apterous): ap<P44> PMID:1524829; ap<hs.PB> PMID:1524829
- drl (derailed): drl<R343> PMID:8787750; drl<R300> PMID:8787750
- insc (inscuteable): insc<8> PMID:9428422; insc<P8> PMID:7615665
- Dr (Drop): Dr<Δ68> PMID:9486795

Phenotype: muscle cell of abdominal 5 lateral transverse muscle 3
Any muscle cell (FBbt:00005074) that is part of some abdominal 5 lateral transverse muscle 3 (FBbt:00058665).
Identifier: FBbt:00000858
Synonyms: A5 LT3 cell
Parent terms: is a muscle cell of A1-7 lateral transverse muscle 3; is a abdominal 5 lateral transverse muscle cell; part of abdominal 5 lateral transverse muscle 3
